Organism: Gallus gallus
Source: Gene Ontology annotations
Aspect: molecular function
Evidence codes: IEA electronic annotation

Genes annotated directly (1):
- CLSTN1 (calsyntenin 1): enables, IEA

GO term: X11-like protein binding
Binding to X11-like protein, a neuron-specific adaptor protein.
Identifier: GO:0042988
Synonyms: X11L binding
Parent terms: is a protein binding
